Albinism
Rattus norvegicus, Rat Genome Database disease ontology annotations

General term for a number of inherited defects of amino acid metabolism in which there is a deficiency or absence of pigment in the eyes, skin, or hair.

Identifier: DOID:9001386
Parent terms: is a Hereditary Eye Diseases; is a Hypopigmentation; is a Genetic Skin Diseases; is a amino acid metabolic disorder
Child terms with annotated genes: Aland Island eye disease (1); oculocutaneous albinism (61); ocular albinism 1 (14); Hermansky-Pudlak syndrome 1 (9); piebaldism (6); COLOBOMA, OSTEOPETROSIS, MICROPHTHALMIA, MACROCEPHALY, ALBINISM, AND DEAFNESS (1)
Evidence codes: IMP mutant phenotype; ISO sequence orthology

Genes annotated directly (16):
- Gpr143 (G protein-coupled receptor 143): ISO from ClinVar
- Mitf (melanocyte inducing transcription factor): ISO from ClinVar PMID:25741868
- Frmd7 (FERM domain containing 7): ISO from ClinVar PMID:25741868
- Slc45a2 (solute carrier family 45, member 2): ISO from ClinVar PMID:14961451
- Nrl (neural retina leucine zipper): ISO from ClinVar PMID:25741868
- Bloc1s3 (biogenesis of lysosomal organelles complex-1, subunit 3): ISO from ClinVar PMID:25741868
- Ap3d1 (adaptor related protein complex 3 subunit delta 1): ISO from ClinVar PMID:25741868
- Vps13b (vacuolar protein sorting 13 homolog B): ISO from ClinVar PMID:15141358
- Hps4 (HPS4, biogenesis of lysosomal organelles complex 3 subunit 2): ISO from ClinVar PMID:12664304
- Oca2 (OCA2 melanosomal transmembrane protein): ISO from ClinVar PMID:10649493
- Tyr<em1Kyo>: IMP PMID:23409244
- Slc24a5 (solute carrier family 24 member 5): ISO from ClinVar PMID:16199547
- Slc38a8 (solute carrier family 38, member 8): ISO from ClinVar PMID:25741868
- Hps6 (HPS6, biogenesis of lysosomal organelles complex 2 subunit 3): ISO from ClinVar PMID:25741868
- Lyst (lysosomal trafficking regulator): ISO from ClinVar PMID:24112114
- Tyr (tyrosinase): IMP PMID:23409244; ISO from ClinVar PMID:10987646; ISO PMID:2567165 | treatment, ISO PMID:2112453

Further genes annotated to more specific terms (61):
Ap3b1 Bloc1s4 Bloc1s5 Bloc1s6 Cacna1f Card14 Ccl5 Cd27 Champ1 Cxcr4 Dct Dtnbp1 Elane Etv6 Gli3 Hmgcr Hps1 Hps3 Hps5 Il1rn Il36rn Itk Kit Kxd1 Lpin2
Lrmda Mc1r Mefv Mlph Mthfr Mvk Myo5a Nlrc4 Nlrp12 Nlrp3 Nod2 Prf1 Psmb8 Pstpip1 Rab27a Rab38 Rab38<ru> Rabggta Sgsh Sh2d1a Slc7a11 Slc7a7 Smchd1 Snai2 Sting1
Stx11 Stxbp2 Ticam1 Tnfrsf1a Ttn Tyrp1 Unc13d Vps33a Wdr45 Xiap Zdhhc15
